ERICH3-AS1
Homo sapiens, Enrichr library lncHUB lncRNA Co-Expression

Set type: genes whose expression correlates most with the named gene across public RNA-seq samples
Resource: https://amp.pharm.mssm.edu/lnchub/

Genes (100):
ADGB, AK7, AKAP14, ANKRD66, APOBEC4, ARMC3, C11orf16, C11orf97, C1orf87, C6orf118, CABCOCO1, CAPSL, CCDC170, CDHR3, CFAP144, CFAP161, CFAP184, CFAP206, CFAP210, CFAP263, CFAP299, CFAP43, CFAP45, CFAP46, CFAP47,
CFAP52, CFAP53, CFAP54, CFAP57, CFAP65, CFAP77, CFAP90, CIBAR2, CIMAP3, CIMIP1, CIMIP6, CLXN, DNAAF1, DNAAF6, DNAAF8, DNAH10, DNAH12, DNAH3, DNAH6, DNAH7, DNAH9, DNAI1, DNAI2, DNAI4, DRC1,
DRC2, DTHD1, DYDC1, DYNLRB2, EFHB, ENKUR, ENO4, ERICH3, FAM216B, FAM81B, FRMPD2, GAS2L2, HOATZ, HYDIN, KIAA2012, LDLRAD1, LRRC10B, LRRC18, LRRC43, LRRC46, LRRC71, LRRIQ1, MAP3K19, MDH1B, MORN5,
ODAD4, PPIL6, PRSS54, RFX3, RIBC1, ROPN1L, RP1, RSPH1, RSPH4A, SAXO2, SNTN, SPA17, STOML3, TEKT1, TMEM212, TMEM231, TMEM232, TOGARAM2, TPPP3, UBXN10, VWA3B, WDR38, ZBBX, ZMYND10, ZNF474
